Set: PMC5444746-oncotarget-08-30328-s002.xlsx-SI02 Gene Symbols-203 ChIP-Seq H3K9me1 2 AR Differential Down Regulation Upon KDM3A Knockdown
Species: Homo sapiens
Database: Enrichr library Rummagene signatures
Study: PMC5444746
Set type: gene sets mined from supplementary tables of open-access papers
Resource: https://rummagene.com/

Labelled down (194):
ZNF777, RTN1, BCAR3, MSR1, PFKFB2, MAF, EML1, ARFGEF2, PUS1, NT5DC3, MTHFS, SORL1, CHST15, FHOD3, LRRC49, RAB11FIP2, TRAK1, IGFBP3, CD46, TOR1AIP2, CEP57, FAM174B, SOCS2, NEDD4L, MSL3,
SPOCK1, ABCB10, UACA, TNS3, CLMN, RPAP3, ETNK1, SINHCAF, MAPK13, LPGAT1, PACSIN2, PLEKHA2, HOPX, VPS37D, CAMK2D, MBOAT2, MSI1, EBPL, S100A6, UBE2H, RPRD2, OSBPL10, PBX1, ABCA1, JPH1,
SENP6, SNX4, KRT19, NAMPT, DUSP23, SLC17A4, SH3PXD2A, GTF3C4, SCAND1, MTERF1, FRMD4A, NKX3-1, SMYD2, SRPK1, FOXC1, ZCCHC17, ASAP1, CRACD, ZC3H15, SLFN13, RASSF5, KCNMA1, GOLGA4, INPP4B, DCTN6,
ACSL3, ARL4A, ZFP36L1, LYSMD1, EEF2K, SMYD3, GOLGB1, AUTS2, NR3C2, PFKP, ACACB, NDRG1, CLDN14, RNF20, HNF4G, DCTD, HMGCS2, EPDR1, VAV3, TCHP, CMTM7, MRPL19, RGS20, THBS1, NMNAT3,
PXYLP1, ERP27, LGALS8, PDE6B, NPY, MATR3, MMAB, MAFB, ZNF618, PTK2B, ELF5, ABHD12, SRD5A3, SMAD3, CHODL, LARP6, EDARADD, UGP2, RNF220, TRERF1, ZNF385A, SLFN11, CCT6B, MDFIC, FSCN1,
PPTC7, WWP2, IGF1, PHF21A, TBL1XR1, RBM18, DUT, NEDD1, CRBN, PIP4P2, SLC45A3, DDC, LYSMD2, PRKAG2, ICA1, DTNBP1, MINDY1, CEBPD, NUDT7, SLC60A1, GRHL2, FAM110B, FECH, RGS2, RFWD3,
NECAB1, IER5, BAIAP2L1, ADGRL2, KCNK2, ALCAM, MINDY4, DIABLO, DLD, NECTIN4, FOXO3, RPL32, FAM20B, SCIN, NTS, EXOC2, NSD3, WWC1, FAM178B, ROBO1, ADRB2, GABRB3, ELAC2, LRMDA, JDP2,
ARHGEF2, ID4, TRIM24, RETREG1, MYH15, DHX36, CTSO, HK1, SELENBP1, NACA, HNRNPD, MEX3C, PDCL3, EPHA3, SLC6A15, POLL, FAM81A, MATN2, TOB1
